Organism: Homo sapiens
Source: Harmonizome dataset GO Molecular Function Annotations 2015
Set type: molecular function

Genes (47):
- ATP6V1E1 (ATPase H+ transporting V1 subunit E1)
- ATP1B2 (ATPase Na+/K+ transporting subunit beta 2)
- PDE4D (phosphodiesterase 4D)
- ATP6V1G3 (ATPase H+ transporting V1 subunit G3)
- SDF2L1 (stromal cell derived factor 2 like 1)
- CHMP4A (charged multivesicular body protein 4A)
- GABARAPL2 (GABA type A receptor associated protein like 2)
- ATP5IF1 (ATP synthase inhibitory factor subunit 1)
- SNX10 (sorting nexin 10)
- NR1H2 (nuclear receptor subfamily 1 group H member 2)
- ATP1B3 (ATPase Na+/K+ transporting subunit beta 3)
- PLN (phospholamban)
- ALDOB (aldolase, fructose-bisphosphate B)
- ATP6V0A1 (ATPase H+ transporting V0 subunit a1)
- METTL21A (methyltransferase 21A, HSPA lysine)
- RAB3A (RAB3A, member RAS oncogene family)
- ATXN3 (ataxin 3)
- HRC (histidine rich calcium binding protein)
- SLC26A9 (solute carrier family 26 member 9)
- TCIRG1 (T cell immune regulator 1, ATPase H+ transporting V0 subunit a3)
- RALA (RAS like proto-oncogene A)
- ATP6V0A4 (ATPase H+ transporting V0 subunit a4)
- RALB (RAS like proto-oncogene B)
- ADCY10 (adenylate cyclase 10)
- TOR1AIP1 (torsin 1A interacting protein 1)
- WFS1 (wolframin ER transmembrane glycoprotein)
- ATP1B1 (ATPase Na+/K+ transporting subunit beta 1)
- SNTA1 (syntrophin alpha 1)
- FXYD7 (FXYD domain containing ion transport regulator 7)
- ATP6V1G1 (ATPase H+ transporting V1 subunit G1)
- TOR1AIP2 (torsin 1A interacting protein 2)
- UBXN1 (UBX domain protein 1)
- PEX26 (peroxisomal biogenesis factor 26)
- FXYD4 (FXYD domain containing ion transport regulator 4)
- ANK2 (ankyrin 2)
- S100A1 (S100 calcium binding protein A1)
- ABCA1 (ATP binding cassette subfamily A member 1)
- LCK (LCK proto-oncogene, Src family tyrosine kinase)
- ATP6V0A2 (ATPase H+ transporting V0 subunit a2)
- FXYD3 (FXYD domain containing ion transport regulator 3)
- PTPN3 (protein tyrosine phosphatase non-receptor type 3)
- DNAJB1 (DnaJ heat shock protein family (Hsp40) member B1)
- PKD2 (polycystin 2, transient receptor potential cation channel)
- PEX19 (peroxisomal biogenesis factor 19)
- DNAJC10 (DnaJ heat shock protein family (Hsp40) member C10)
- SLN (sarcolipin)
- ANK1 (ankyrin 1)

Gene list: atpase binding
Interacting selectively and non-covalently with an ATPase, any enzyme that catalyzes the hydrolysis of ATP. (Gene Ontology, GO_0051117)
Link: http://amigo.geneontology.org/amigo/term/GO:0051117
